negative regulation of receptor-mediated endocytosis (GO:0048261)
Mus musculus, miEAA, GO Annotations indirect mature

microRNAs (2):
- mmu-miR-301b-3p
- mmu-miR-362-5p
